Organism: Sus scrofa
Source: Gene Ontology annotations
Aspect: molecular function
Evidence codes: IEA electronic annotation; ISS sequence or structural similarity

Genes annotated directly (4):
- A0A287B063: enables, IEA
- GLCE (glucuronic acid epimerase): enables, IEA
- GPI (glucose-6-phosphate isomerase): enables, ISS
- RPE (ribulose-5-phosphate-3-epimerase): enables, IEA

Further genes annotated to more specific terms (8):
- DSEL (dermatan sulfate epimerase like)
- GNE (glucosamine (UDP-N-acetyl)-2-epimerase/N-acetylmannosamine kinase)
- DSE (dermatan sulfate epimerase)
- FUOM (fucose mutarotase)
- GALE (UDP-galactose-4-epimerase)
- GALM (galactose mutarotase)
- RENBP (renin binding protein)
- A0A286ZJJ9

GO term: racemase and epimerase activity, acting on carbohydrates and derivatives
Catalysis of a reaction that alters the configuration of one or more chiral centers in a carbohydrate molecule.
Identifier: GO:0016857
Parent terms: is a racemase and epimerase activity
Child terms with annotated genes: UDP-N-acetylglucosamine 4-epimerase activity (1); UDP-glucose 4-epimerase activity (1); aldose 1-epimerase activity (2); D-ribulose-phosphate 3-epimerase activity (2); UDP-N-acetylglucosamine 2-epimerase activity (1); L-fucose mutarotase activity (1); heparosan-N-sulfate-glucuronate 5-epimerase activity (1); chondroitin-glucuronate 5-epimerase activity (2); glucose-6-phosphate 1-epimerase activity (1); N-acylglucosamine 2-epimerase activity (1)
